Relations of Homo sapiens CXCL5 in curated interaction databases, through Pathway Commons

CXCL5 interacts with ACKR1 (HPRD) [PMID 13679391]; ACTN3 (IntAct/BioGRID) [PMID 32296183]; ALPP (IntAct/BioGRID) [PMID 32296183]; CCL11 (IntAct/BioGRID) [PMID 28381538]; CCL20 (IntAct/BioGRID) [PMID 28381538]; CD109 (BioGRID) [PMID 33961781]; CXCL1 (IntAct/BioGRID) [PMID 28381538]; CXCL14 (IntAct/BioGRID) [PMID 28381538]; CXCL2 (IntAct/BioGRID) [PMID 28381538]; CXCL3 (IntAct/BioGRID) [PMID 28381538]; CXCR1 (DIP/HPRD) [PMID 8702798, 9692902]; CXCR2 (DIP/HPRD) [PMID 8702798, 9692902]; EBF3 (IntAct) [PMID 33179750]; EFEMP2 (IntAct/BioGRID) [PMID 32296183]; FBLN1 (IntAct/BioGRID) [PMID 32296183]; FBLN2 (BioGRID) [PMID 33961781]; GRHL3 (IntAct) [PMID 33179750]; GRN (IntAct/BioGRID) [PMID 32296183]; LAMA3 (BioGRID) [PMID 33961781]; MAZ (IntAct) [PMID 33179750]; MEOX2 (BioGRID) [PMID 32296183]; MGAT5B (BioGRID) [PMID 32296183]; MMP9 (BioGRID/HPRD) [PMID 12950257]; NOTCH2NLA (IntAct/BioGRID) [PMID 25416956, 31515488]; OLFM2 (BioGRID) [PMID 33961781].
CXCL5 interacts with PLAG1 (IntAct) [PMID 33179750]; PLAGL1 (IntAct) [PMID 33179750]; PLAGL2 (IntAct) [PMID 33179750]; SATB2 (IntAct) [PMID 33179750]; SOX14 (IntAct) [PMID 33179750]; SP4 (IntAct) [PMID 33179750]; TMEM131 (BioGRID) [PMID 33961781]; VWC2L (IntAct/BioGRID) [PMID 32296183]; VWDE (BioGRID) [PMID 33961781]; WT1 (IntAct) [PMID 33179750]; XCL2 (IntAct/BioGRID) [PMID 28381538]; ZBTB10 (IntAct) [PMID 33179750]; ZIC1 (IntAct) [PMID 33179750]; ZIC3 (IntAct) [PMID 33179750]; ZNF281 (IntAct) [PMID 33179750]; ZNF740 (IntAct) [PMID 33179750].